# phosphatidylserine transfer activity

Organism: Gallus gallus
Source: Gene Ontology annotations
Aspect: molecular function
Evidence codes: IEA electronic annotation

Removes phosphatidylserine from the outer leaflet of a donor membrane, transports it through the aqueous phase while protected in a hydrophobic pocket, and brings it to the outer leaflet of an acceptor membrane.

Genes annotated directly (3):
- OSBPL5 (oxysterol binding protein like 5): enables, IEA
- OSBPL8 (oxysterol binding protein like 8): enables, IEA
- PRELID3B (PRELI domain containing 3B): enables, IEA

Further genes annotated to more specific terms (3):
OSBPL11, OSBPL10, OSBPL9

Identifier: GO:0140343
Parent terms: is a phospholipid transfer activity
Child terms with annotated genes: phosphatidylserine-phosphatidylinositol-4-phosphate exchange activity (5)
